infantile hypercalcemia 1
Homo sapiens, Rat Genome Database disease ontology annotations

A hypercalcemia that has material basis in homozygous or compound heterozygous mutation in the CYP24A1 gene on chromosome 20q13.

Identifier: DOID:0061136
Synonyms: HCINF1; Idiopathic Hypercalcemia of Infancy
Parent terms: is a autosomal recessive disease; is a inherited metabolic disorder; is a Infantile Hypercalcemia
Evidence codes: EXP inferred from experiment; IAGP association of genotype and phenotype

Genes annotated directly (3):
- CYP24A1 (cytochrome P450 family 24 subfamily A member 1): IAGP from ClinVar; IAGP from OMIM; IAGP from ClinVar PMID:19961857; 6 more
- KL (klotho): EXP from CTD PMID:20394945
- ZNF766 (zinc finger protein 766): IAGP from ClinVar PMID:25741868
